Organism: Mus musculus
Source: singleCellBase
Tissue: NA

Markers, PMID 33301708 (9):
- Cxcl10 (C-X-C motif chemokine ligand 10)
- Ifit1 (interferon-induced protein with tetratricopeptide repeats 1)
- Ifit2 (interferon-induced protein with tetratricopeptide repeats 2)
- Ifit3 (interferon-induced protein with tetratricopeptide repeats 3)
- Isg15 (ISG15 ubiquitin-like modifier)
- Itgam (integrin alpha M)
- Ms4a4c (membrane-spanning 4-domains, subfamily A, member 4C)
- Oasl1 (2'-5' oligoadenylate synthetase-like 1)
- Rsad2 (radical S-adenosyl methionine domain containing 2)

Markers, PMID 30245008 (2):
- Ly6c2 (lymphocyte antigen 6 family memberC2)
- Mafb (MAF bZIP transcription factor B)

Markers, PMID 32641586 (2):
- Irf8 (interferon regulatory factor 8)
- Ly86 (lymphocyte antigen 86)

Markers, PMID 32451497 (1):
Ms4a4c

Markers, PMID 33301708 (4):
Ccr2, Fcgr2b, Itgam, Tgfbi

Cell type: Monocytes, NA
Subtypes: Monocyte-derived ifn-induced cells; Monocyte progenitors
Papers: Obesity Shapes Metabolism in the Tumor Microenvironment to Suppress Anti-Tumor Immunity | LC3-Associated Phagocytosis in Myeloid Cells Promotes Tumor Immune Tolerance | Selective LXR agonist DMHCA corrects retinal and bone marrow dysfunction in type 2 diabetes | Common germline variants of the Human APOE gene modulate melanoma progression and survival
